# cascades

Organism: Homo sapiens
Source: Harmonizome dataset Phosphosite Textmining Biological Term Annotations
Set type: biological term
Association: protein-biological term associations by occurrence of biological term in abstracts of publications describing phosphosite on protein
Measurement: association by text-mining

Genes (211):
TSC2, CHEK2, FLII, L1CAM, MAP2K4, GRM1, CAMKK2, SKAP2, MAP3K7, MAP3K14, PRKCD, CACNG2, RAF1, MAP2K3, EIF2S1, CACNA1C, VASP, ITGB4, KSR1, EIF4E, CDCP1, PAK2, CAV1, ATM, TAB1,
CEBPB, DUSP16, PPP1R1B, CTTN, CAD, EGFR, TRPV1, CD84, PGR, LRRK2, AR, CHRNA7, SRC, CBL, STAT5B, ZAP70, KRAS, AKT1, PIK3CG, H2AX, RARA, INSR, CHEK1, IRS1, STAT1,
CRK, CTBP1, EPOR, PDGFRB, CRTC2, LCK, CDK4, NR3C1, OGT, NOS3, RARB, CD46, CDK6, CAMK2A, TP53, RPS6KA4, GSK3B, LPCAT2, ATF2, RBM17, GRIA2, NR5A1, WNK2, RPS6KB1, KSR2,
FGFR2, STAT3, TAB2, GAB1, CD79A, PRKAA2, FGB, SIK2, MAP2K1, SHC1, ADK, ESR1, EZR, SMAD1, NTRK1, MAPK1, VDAC1, SLC6A3, BAZ1B, CREB1, RET, ATF1, RRN3, TSC1, STAT5A,
CSF1R, KCNB1, MARK2, CTNNB1, H3-3B, FYN, CDKN1A, CRHR1, SYK, TRAF2, EP300, MKNK1, SPTAN1, P2RX6, MAPK14, RIGI, DLG4, CSF3R, IKBKB, BCAR1, RPS6KA5, MKNK2, MYC, WT1, ELK1,
RACK1, SNAP23, CD247, PTPN11, PLN, SLC6A2, MAPK6, MAPT, PECAM1, PRLR, SETDB1, PXN, MAP3K3, ADAM17, ACVR1B, MARCKS, HMGN1, NAGK, CDC42, RAP1GAP, PTK2B, STMN1, GNB1, MSN, MET,
BLM, ETV5, CHUK, LAT, JUN, ITGB3, MAPK8IP3, PAK1, MAPK3, RELA, GMFB, FGFR1, PPARA, JAK2, BAD, RPS6, NCOR2, GRIA1, PRKAA1, MAPK8, STK38, PRKD1, MAP4K1, LGALS3, RUNX2,
DUOX1, PTPRA, RYR2, NFKBIA, PML, PLCB3, H3C1, DISC1, ATR, BCL10, DCC, PELP1, SREBF1, TNFRSF1A, AKT2, DAB1, PHB1, RASGRF2, YWHAZ, SLC6A1, CSNK1E, GSK3A, PTK2, TBC1D4, MAP3K2,
TAB3, SIK1, RGS18, CCND1, KDR, RPS6KA1, TWIST1, PAK3, MAP3K1, PPP2CA, ASAP1
